transcription coactivator activity
Candida parapsilosis CDC317, Gene Ontology annotations

A transcription coregulator activity that activates or increases the transcription of specific gene sets via binding to a DNA-binding transcription factor at a specific genomic locus, either on its own or as part of a complex. Coactivators often act by altering chromatin structure and modifications. For example, one class of transcription coactivators modifies chromatin structure through covalent modification of histones. A second class remodels the conformation of chromatin in an ATP-dependent fashion. A third class modulates interactions of DNA-bound DNA-binding transcription factors with other transcription coregulators. A fourth class of coactivator activity is the bridging of a DNA-binding transcription factor to the general (basal) transcription machinery. The Mediator complex, which bridges sequence-specific DNA binding transcription factors and RNA polymerase, is also a transcription coactivator.

Identifier: GO:0003713
Synonyms: transcription co-activator activity
Parent terms: is a transcription coregulator activity
Aspect: molecular function
Evidence codes: IEA electronic annotation

Genes annotated directly: enables, IEA (5):
CPAR2_212020 CPAR2_402830 CPAR2_808780 CPAR2_103850 MED8
